Organism: Rattus norvegicus
Source: Rat Genome Database disease ontology annotations
Evidence codes: IDA direct assay; ISO sequence orthology

Genes annotated directly (3):
- Cd40 (CD40 molecule): treatment, IDA PMID:19269163
- Cd40lg (CD40 ligand): treatment, IDA PMID:19269163
- Ceacam20 (CEA cell adhesion molecule 20): ISO from CTD PMID:34605108

Disease: Ehrlich tumor carcinoma
A transplantable, poorly differentiated malignant tumor which appeared originally as a spontaneous breast carcinoma in a mouse. It grows in both solid and ascitic forms.
Identifier: DOID:5050
Synonyms: Ehrlich's tumor; Ehrlich's tumour; Ehrlich Ascites Tumor; Ehrlich tumour carcinoma
Parent terms: is a carcinoma; is a breast carcinoma; is a Experimental Neoplasms
